# Various types of N-glycan biosynthesis

Organism: Homo sapiens
Source: miEAA, KEGG mature

microRNAs (610):
hsa-miR-500a-3p hsa-miR-4789-5p hsa-miR-520c-3p hsa-miR-4318 hsa-miR-371a-5p hsa-miR-338-3p hsa-miR-1292-3p hsa-miR-6769a-5p hsa-miR-1908-5p hsa-miR-93-5p hsa-miR-520e-3p hsa-miR-548u hsa-miR-375-3p hsa-miR-6891-5p hsa-miR-4633-5p hsa-miR-624-3p hsa-miR-4719 hsa-miR-769-5p hsa-miR-1911-3p hsa-miR-550b-2-5p hsa-miR-21-5p hsa-miR-4666a-5p hsa-miR-7160-5p hsa-miR-367-3p hsa-miR-1322
hsa-miR-582-5p hsa-miR-1343-5p hsa-miR-188-3p hsa-miR-149-3p hsa-miR-3160-3p hsa-miR-6869-5p hsa-miR-6787-5p hsa-miR-3175 hsa-miR-1273h-5p hsa-miR-3173-3p hsa-miR-486-3p hsa-miR-2116-3p hsa-let-7a-3p hsa-miR-3973 hsa-miR-548l hsa-miR-520b-3p hsa-miR-3657 hsa-miR-513c-3p hsa-miR-301b-3p hsa-miR-302b-3p hsa-miR-4486 hsa-miR-139-3p hsa-miR-454-3p hsa-miR-623 hsa-miR-130a-3p
hsa-miR-6864-3p hsa-miR-8082 hsa-miR-635 hsa-miR-6124 hsa-miR-6773-3p hsa-miR-6722-3p hsa-miR-548as-5p hsa-miR-1288-5p hsa-miR-8073 hsa-miR-6715b-5p hsa-miR-22-5p hsa-miR-3689a-3p hsa-miR-219b-5p hsa-miR-6880-5p hsa-miR-5688 hsa-miR-4722-3p hsa-miR-3189-3p hsa-miR-615-3p hsa-miR-3689d hsa-miR-1304-3p hsa-miR-423-5p hsa-miR-22-3p hsa-miR-548w hsa-miR-5011-5p hsa-miR-197-5p
hsa-miR-455-3p hsa-miR-6843-3p hsa-miR-606 hsa-miR-6858-5p hsa-miR-6720-3p hsa-miR-3125 hsa-miR-1183 hsa-miR-4433a-3p hsa-miR-548x-3p hsa-miR-4695-3p hsa-miR-564 hsa-miR-6893-5p hsa-miR-6825-5p hsa-miR-4762-5p hsa-miR-664a-5p hsa-miR-520d-3p hsa-miR-4772-3p hsa-miR-548z hsa-miR-588 hsa-miR-300 hsa-miR-8087 hsa-miR-1227-3p hsa-let-7f-1-3p hsa-miR-548d-5p hsa-miR-876-5p
hsa-miR-6780a-5p hsa-miR-519d-5p hsa-miR-6727-3p hsa-miR-8081 hsa-miR-7-2-3p hsa-miR-4252 hsa-miR-328-3p hsa-miR-506-3p hsa-miR-5186 hsa-miR-4490 hsa-miR-548j-5p hsa-miR-548am-3p hsa-miR-3622a-5p hsa-miR-19a-3p hsa-miR-558 hsa-miR-125b-5p hsa-miR-504-3p hsa-miR-216b-3p hsa-miR-1252-5p hsa-miR-3675-3p hsa-miR-548aj-3p hsa-miR-548au-5p hsa-miR-221-5p hsa-miR-6771-3p hsa-miR-323b-3p
hsa-miR-548ap-5p hsa-miR-484 hsa-miR-215-3p hsa-miR-6729-5p hsa-miR-376a-2-5p hsa-miR-7977 hsa-miR-4753-5p hsa-miR-550a-5p hsa-miR-513a-3p hsa-miR-23a-5p hsa-miR-296-5p hsa-miR-4789-3p hsa-miR-559 hsa-miR-302c-3p hsa-miR-216a-3p hsa-miR-4713-5p hsa-miR-8054 hsa-miR-5189-5p hsa-miR-4668-5p hsa-miR-500b-3p hsa-miR-3132 hsa-miR-4530 hsa-miR-7974 hsa-miR-6851-3p hsa-miR-552-3p
hsa-miR-4306 hsa-miR-192-5p hsa-miR-6816-3p hsa-miR-7162-3p hsa-miR-181c-5p hsa-miR-5582-5p hsa-miR-3145-5p hsa-miR-7703 hsa-miR-891a-3p hsa-let-7a-5p hsa-miR-7161-5p hsa-miR-5586-5p hsa-miR-302a-3p hsa-miR-4766-5p hsa-miR-1-3p hsa-miR-7153-5p hsa-miR-3136-3p hsa-miR-4700-5p hsa-miR-4773 hsa-miR-548ac hsa-miR-432-5p hsa-miR-4676-5p hsa-miR-4257 hsa-miR-30d-5p hsa-miR-2115-5p
hsa-miR-377-3p hsa-miR-377-5p hsa-miR-3606-3p hsa-miR-3167 hsa-miR-519a-3p hsa-miR-6871-5p hsa-miR-548c-5p hsa-miR-4274 hsa-miR-3910 hsa-miR-539-5p hsa-miR-7156-5p hsa-miR-5006-3p hsa-miR-30b-3p hsa-miR-6810-3p hsa-miR-142-5p hsa-miR-103a-3p hsa-miR-3689c hsa-miR-450a-1-3p hsa-miR-3681-3p hsa-miR-1909-3p hsa-miR-4668-3p hsa-miR-520h hsa-miR-4511 hsa-miR-149-5p hsa-miR-548h-5p
hsa-miR-767-5p hsa-miR-766-5p hsa-miR-4695-5p hsa-miR-4715-3p hsa-miR-3140-3p hsa-miR-6513-3p hsa-miR-4286 hsa-miR-4477a hsa-miR-7111-3p hsa-miR-4685-3p hsa-miR-27b-3p hsa-miR-4455 hsa-miR-1271-3p hsa-miR-640 hsa-miR-423-3p hsa-miR-296-3p hsa-miR-2113 hsa-miR-4667-5p hsa-miR-320e hsa-miR-6885-3p hsa-miR-1306-5p hsa-let-7b-5p hsa-miR-4430 hsa-miR-6717-5p hsa-miR-1287-3p
hsa-miR-197-3p hsa-miR-3913-5p hsa-miR-1297 hsa-miR-10b-5p hsa-miR-128-3p hsa-miR-6773-5p hsa-miR-4666a-3p hsa-miR-4689 hsa-miR-6134 hsa-miR-892a hsa-miR-302d-3p hsa-miR-373-5p hsa-miR-18b-5p hsa-miR-4772-5p hsa-miR-6783-3p hsa-miR-27a-3p hsa-miR-26a-5p hsa-miR-20b-3p hsa-miR-3924 hsa-miR-155-5p hsa-miR-5004-3p hsa-miR-7155-3p hsa-miR-1257 hsa-miR-520a-3p hsa-miR-3663-3p
hsa-miR-4314 hsa-miR-561-3p hsa-miR-548at-5p hsa-miR-4797-5p hsa-miR-4465 hsa-miR-496 hsa-miR-3064-5p hsa-miR-2682-3p hsa-miR-3663-5p hsa-miR-1247-3p hsa-miR-19b-3p hsa-miR-6895-5p hsa-miR-372-5p hsa-miR-4287 hsa-miR-6753-5p hsa-miR-3122 hsa-miR-607 hsa-miR-6739-3p hsa-miR-3150b-3p hsa-miR-6890-3p hsa-miR-98-3p hsa-miR-1278 hsa-miR-129-5p hsa-miR-1225-3p hsa-miR-548ar-5p
hsa-miR-1245a hsa-miR-4701-5p hsa-miR-6832-5p hsa-miR-598-3p hsa-miR-4768-3p hsa-miR-15b-5p hsa-miR-6790-3p hsa-miR-575 hsa-miR-548ab hsa-miR-548ay-5p hsa-miR-7106-5p hsa-miR-4688 hsa-miR-6878-3p hsa-miR-663a hsa-miR-6502-3p hsa-miR-320a-3p hsa-miR-563 hsa-miR-3916 hsa-miR-4742-3p hsa-miR-4659b-5p hsa-miR-6744-3p hsa-miR-6888-5p hsa-miR-939-3p hsa-miR-96-5p hsa-miR-4476
hsa-miR-431-3p hsa-miR-23b-5p hsa-miR-5697 hsa-miR-4662a-5p hsa-miR-3194-3p hsa-miR-3185 hsa-miR-4312 hsa-miR-4684-3p hsa-miR-18a-5p hsa-miR-4683 hsa-miR-548ae-5p hsa-miR-2114-5p hsa-miR-3976 hsa-miR-1272 hsa-miR-5195-3p hsa-miR-6509-3p hsa-miR-409-3p hsa-miR-181a-5p hsa-miR-4524a-3p hsa-miR-656-3p hsa-miR-4716-5p hsa-miR-7110-3p hsa-miR-4779 hsa-miR-4534 hsa-miR-6876-5p
hsa-miR-873-5p hsa-miR-939-5p hsa-miR-6086 hsa-miR-4423-3p hsa-miR-4495 hsa-miR-6499-3p hsa-miR-424-3p hsa-miR-25-3p hsa-miR-6879-3p hsa-miR-379-3p hsa-miR-1277-5p hsa-miR-4641 hsa-miR-4755-5p hsa-miR-1250-3p hsa-miR-6848-3p hsa-miR-380-5p hsa-miR-361-3p hsa-miR-185-5p hsa-miR-195-5p hsa-miR-100-5p hsa-miR-4684-5p hsa-miR-215-5p hsa-miR-526b-5p hsa-miR-92a-3p hsa-miR-3614-3p
hsa-miR-4687-3p hsa-miR-7-5p hsa-miR-8055 hsa-miR-381-3p hsa-miR-3184-5p hsa-miR-3679-3p hsa-miR-4521 hsa-miR-548d-3p hsa-miR-4746-3p hsa-miR-5698 hsa-miR-1229-3p hsa-miR-4786-5p hsa-miR-205-3p hsa-miR-6788-5p hsa-miR-3150a-3p hsa-miR-4262 hsa-miR-23b-3p hsa-miR-4295 hsa-miR-30c-1-3p hsa-miR-4669 hsa-miR-122-5p hsa-miR-30c-2-3p hsa-miR-186-3p hsa-miR-3937 hsa-miR-3689b-3p
hsa-miR-6805-3p hsa-miR-1224-3p hsa-miR-4757-5p hsa-miR-6817-5p hsa-miR-3652 hsa-miR-382-5p hsa-miR-30e-5p hsa-miR-4533 hsa-miR-1253 hsa-miR-548s hsa-miR-4269 hsa-miR-30a-5p hsa-miR-4735-3p hsa-miR-548bb-3p hsa-let-7e-5p hsa-miR-302e hsa-miR-4519 hsa-miR-6736-3p hsa-miR-548av-5p hsa-miR-125a-5p hsa-miR-4793-5p hsa-miR-6769b-5p hsa-miR-4722-5p hsa-miR-8485 hsa-miR-548m
hsa-miR-548ah-3p hsa-miR-548j-3p hsa-miR-8079 hsa-miR-6769b-3p hsa-miR-3157-5p hsa-miR-548bb-5p hsa-miR-521 hsa-miR-877-3p hsa-miR-6720-5p hsa-miR-324-3p hsa-miR-130b-5p hsa-miR-6867-5p hsa-miR-142-3p hsa-miR-6808-5p hsa-miR-4284 hsa-miR-378a-5p hsa-miR-5693 hsa-miR-541-5p hsa-miR-6721-5p hsa-miR-4731-3p hsa-let-7i-5p hsa-miR-519b-3p hsa-miR-642b-5p hsa-miR-548aq-5p hsa-miR-7161-3p
hsa-miR-548k hsa-miR-24-3p hsa-miR-4767 hsa-miR-222-3p hsa-miR-6821-3p hsa-miR-3121-3p hsa-miR-6844 hsa-miR-5590-3p hsa-miR-4659a-5p hsa-miR-3667-3p hsa-miR-6742-3p hsa-miR-6724-5p hsa-miR-661 hsa-miR-6807-5p hsa-miR-550a-3-5p hsa-miR-2116-5p hsa-miR-6781-3p hsa-miR-940 hsa-miR-301a-3p hsa-miR-6889-3p hsa-miR-34a-5p hsa-miR-6840-3p hsa-miR-548b-5p hsa-miR-548y hsa-miR-181b-5p
hsa-miR-6873-3p hsa-miR-5691 hsa-miR-548am-5p hsa-miR-143-5p hsa-miR-508-5p hsa-miR-4726-3p hsa-miR-4793-3p hsa-miR-15a-5p hsa-miR-150-5p hsa-miR-4649-5p hsa-miR-513a-5p hsa-miR-32-5p hsa-miR-660-3p hsa-miR-4677-5p hsa-miR-548i hsa-miR-583 hsa-miR-23a-3p hsa-miR-204-5p hsa-miR-6752-3p hsa-miR-6779-5p hsa-miR-4723-3p hsa-miR-548h-3p hsa-miR-6758-5p hsa-miR-5588-3p hsa-miR-3925-3p
hsa-miR-4763-3p hsa-miR-6774-5p hsa-miR-219a-2-3p hsa-miR-6883-5p hsa-miR-3187-3p hsa-miR-219b-3p hsa-miR-4717-3p hsa-miR-520g-3p hsa-miR-6813-3p hsa-miR-7854-3p hsa-miR-519c-3p hsa-miR-548ad-5p hsa-miR-373-3p hsa-miR-3606-5p hsa-miR-4266 hsa-miR-4801 hsa-miR-621 hsa-miR-5584-5p hsa-miR-6817-3p hsa-miR-302f hsa-miR-146a-5p hsa-miR-411-3p hsa-miR-532-5p hsa-miR-4662a-3p hsa-miR-548ak
hsa-miR-8089 hsa-miR-6851-5p hsa-miR-125a-3p hsa-miR-6749-3p hsa-miR-5196-3p hsa-miR-7-1-3p hsa-miR-1305 hsa-miR-6504-5p hsa-miR-4794 hsa-miR-6852-5p hsa-miR-335-5p hsa-miR-5197-3p hsa-miR-216a-5p hsa-miR-3714 hsa-miR-124-3p hsa-miR-10a-5p hsa-let-7b-3p hsa-miR-4714-5p hsa-miR-582-3p hsa-miR-6165 hsa-miR-6513-5p hsa-miR-6785-5p hsa-miR-410-3p hsa-miR-548o-5p hsa-miR-130b-3p
hsa-miR-380-3p hsa-miR-6516-5p hsa-miR-548a-5p hsa-miR-181d-5p hsa-miR-4487 hsa-miR-378a-3p hsa-miR-495-3p hsa-miR-4755-3p hsa-miR-223-5p hsa-miR-4435 hsa-miR-371b-5p hsa-miR-335-3p hsa-miR-6801-3p hsa-miR-5690 hsa-miR-6131 hsa-miR-4781-3p hsa-miR-616-5p hsa-miR-4784 hsa-miR-7847-3p hsa-miR-532-3p hsa-miR-4710 hsa-miR-4267 hsa-miR-1-5p hsa-miR-26b-5p hsa-miR-4468
hsa-miR-30b-5p hsa-miR-6746-5p hsa-miR-6881-3p hsa-miR-6849-3p hsa-miR-6507-3p hsa-miR-548ae-3p hsa-miR-6859-5p hsa-miR-3926 hsa-miR-4680-5p hsa-miR-6832-3p hsa-miR-211-5p hsa-miR-4728-5p hsa-miR-6743-5p hsa-miR-6070 hsa-miR-16-5p hsa-miR-190a-3p hsa-miR-3666 hsa-miR-1233-3p hsa-miR-4273 hsa-miR-514a-5p hsa-miR-5089-5p hsa-miR-6780a-3p hsa-miR-3672 hsa-miR-548aq-3p hsa-miR-4712-3p
hsa-miR-3190-5p hsa-miR-98-5p hsa-miR-146b-5p hsa-miR-30c-5p hsa-miR-4512 hsa-miR-6512-3p hsa-miR-665 hsa-miR-4769-3p hsa-miR-92b-3p hsa-miR-145-5p hsa-miR-3664-5p hsa-miR-363-3p hsa-miR-887-5p hsa-miR-4436b-5p hsa-miR-6886-3p hsa-miR-3183 hsa-miR-20a-5p hsa-miR-3135b hsa-miR-376a-5p hsa-miR-1207-5p hsa-miR-101-3p hsa-miR-1915-5p hsa-miR-4732-5p hsa-miR-5088-3p hsa-miR-372-3p
hsa-miR-3611 hsa-miR-4693-5p hsa-miR-221-3p hsa-miR-6799-5p hsa-miR-576-3p hsa-miR-766-3p hsa-miR-6787-3p hsa-miR-6856-5p hsa-miR-1343-3p hsa-miR-6763-5p
